Organism: Homo sapiens
Source: MSigDB 2026.2.Hs, Reactome pathways

Members (199):
ATF3, H2AZ2, NFKB2, H3C1, CDK4, ERLIN1, H4C3, TEAD1, MAGT1, PRKAA1, H3C7, MIB2, CUL1, H2BC15, OST4, YWHAG, KMT2A, DPY30, H3-3B, H2BC14, SEL1L, H2BC17, PSMB5, JAK1, PSMD6,
STAT1, SUZ12, TEAD2, H3C15, CSNK2A1, PDCD1, RPS27A, H2BC7, KMT2C, NFE2L2, RPN1, TCF7L1, TEAD3, H3C2, H2BC12, NFKB1, STT3B, RPN2, PSMB6, TUSC3, H2BC5, H2BC3, H2BC26, PSMA6, PRKAA2,
PSMD11, RELA, AGO4, SEM1, TEAD4, MIR200C, TMEM258, H3C11, PSMA7, PSMC2, H3C3, H4C13, PRKAG1, RBBP7, PSMC3, PSMA3, LEF1, PSMD1, DERL3, PRKAG3, DDOST, EP300, RBBP4, H4C11, BRD4,
H2AC18, H2BC12L, UBA52, MOV10, CCND1, MIRLET7A1, H2AC14, H4C1, STAT3, H3C8, SKP1, H3-3A, ERLEC1, MYC, H2AB1, PSMA5, EPAS1, MYCN, H4C9, H4C6, PSMC6, PRKAB2, PRKAG2, HIF1A, H3C13,
H4C4, RNF5, ADRM1, DERL2, H2BC4, H2AX, BTRC, H4C14, H2BC1, TCF7L2, CTNNB1, PSMD3, OS9, PSMA2, PSMA4, PSMB2, RBBP5, PRKAB1, PSMB4, WWTR1, CUL3, PSMB1, H2AC8, NEK2, MIR34C,
CSNK2B, PSMB7, H2AC6, JUND, PSMC1, H3C10, H2AC20, H2BC10, CSNK2A2, PDCD1LG2, H2AJ, SPOP, PSMA1, ASH2L, TNRC6C, JUN, PSMD8, H2BC21, PSMD12, PSMD2, IRF1, PSMD14, DERL1, AGO3, H2AC7,
H3C12, OSTC, ERLIN2, MIR34B, H3C6, PSMD7, YAP1, PSMD13, H2AC19, H4C8, TNRC6A, RBX1, TCF7, AGO1, CREBBP, CD274, H2BC8, H3C14, H2BC11, RNF185, EED, DAD1, H4C2, WDR5, UBC,
H4C15, PSMB3, UBB, MIR200B, H2AC4, TNRC6B, FOS, H2BC6, STT3A, H4C12, H4C16, H4C5, PSMC4, FOSB, EZH2, PSMC5, H2BC13, AGO2, GSK3B, B3GNT3, COPS5, VCP, H3C4, H2BC9

Set: REACTOME_REGULATION_OF_PD_L1_CD274_EXPRESSION
Regulation of PD-L1(CD274) expression
Exact source: R-HSA-9909648
